GO term: 1-phosphatidylinositol 4-kinase activity
Species: Macaca mulatta
Database: Gene Ontology annotations
Description: Catalysis of the reaction: a 1-phosphatidyl-1D-myo-inositol + ATP = a 1-phosphatidyl-1D-myo-inositol 4-phosphate + ADP + H+.
Identifier: GO:0004430
Synonyms: phosphatidylinositol 4-kinase activity; PI 4-kinase activity; PI4-kinase activity; PI4K; PI4K-alpha activity; PtdIns-4-kinase activity
Parent terms: is a phosphatidylinositol kinase activity
Aspect: molecular function
Evidence codes: IBA biological aspect of ancestor; IEA electronic annotation

Genes annotated directly (5):
- PI4KA (phosphatidylinositol 4-kinase alpha): enables, IEA; IBA
- PI4K2A (phosphatidylinositol 4-kinase type 2 alpha): enables, IBA; IEA
- PI4KB (phosphatidylinositol 4-kinase beta): enables, IEA; IBA
- HOGA1 (4-hydroxy-2-oxoglutarate aldolase 1): enables, IEA
- PI4K2B (phosphatidylinositol 4-kinase type 2 beta): enables, IBA; IEA
